# pyelonephritis

Organism: Mus musculus
Source: Mouse Genome Informatics, Mammalian Phenotype annotations of single-gene genotypes

a diffuse pyogenic infection of the pelvis and parenchyma of the kidney; an ascending urinary tract infection that has reached the pyelum or pelvis of the kidney usually resulting from noncontagious bacterial infection of the bladder

Genes whose perturbation gives this phenotype (5):
- Ca2 (carbonic anhydrase 2): Car2<tm1(KOMP)Vlcg>/Car2<tm1(KOMP)Vlcg> PMID:25143453
- Ptgs2 (prostaglandin-endoperoxide synthase 2): Ptgs2<tm1Jed>/Ptgs2<tm1Jed> PMID:7477380
- Slc12a1 (solute carrier family 12, member 1): Slc12a1<urehr3>/Slc12a1<urehr3> PMID:20219826
- Htr3a (5-hydroxytryptamine (serotonin) receptor 3A): Htr3a<tm1Ckn>/Htr3a<tm1Ckn> PMID:15201326
- Aprt (adenine phosphoribosyl transferase): Aprt<tm1Dwm>/Aprt<tm1Dwm> PMID:8864750

Identifier: MP:0011403
Synonyms: nephropyelitis
Parent terms: is a kidney inflammation
